Organism: Saccharomyces cerevisiae S288C
Source: Saccharomyces Genome Database phenotype annotations

Genes whose perturbation gives this phenotype (1):
- LEU4 (2-isopropylmalate synthase LEU4): activation, heterozygous diploid, increased content of isoamyl acetate in the supernatant relative to the wt diploid control; further  PMID:35315123

Phenotype: chemical compound accumulation: increased (isoamyl acetate)
Parent terms: is a chemical compound accumulation: increased
